Organism: Homo sapiens
Source: TFLink, small- and large-scale evidence (part 5 of 5)

Targets, continued:
SRP14, SRP19, SRP54, SRP68, SRP72, SRP9, SRPK1, SRPK2, SRPK3, SRPRA, SRPRB, SRR, SRRD, SRRM1, SRRM2, SRRM3, SRRM4, SRRM5, SRRT, SRSF1, SRSF10, SRSF11, SRSF12, SRSF2, SRSF3,
SRSF4, SRSF5, SRSF6, SRSF7, SRSF8, SRSF9, SRXN1, SS18, SS18L1, SS18L2, SSB, SSBP1, SSBP2, SSBP3, SSBP4, SSC4D, SSC5D, SSH2, SSH3, SSMEM1, SSNA1, SSPOP, SSR1, SSR2, SSR3,
SSR4, SSRP1, SSTR2, SSTR3, SSTR4, SSTR5, SSU72, SSUH2, SSX2IP, SSX3, ST13, ST18, ST20, ST3GAL1, ST3GAL2, ST3GAL3, ST3GAL4, ST3GAL5, ST3GAL6, ST6GAL1, ST6GAL2, ST6GALNAC1, ST6GALNAC2, ST6GALNAC4, ST6GALNAC6,
ST7, ST7L, ST8SIA1, ST8SIA2, ST8SIA4, ST8SIA5, ST8SIA6, STAB1, STAC3, STAG1, STAG2, STAG3, STAM, STAM2, STAMBP, STAMBPL1, STAP1, STAP2, STAR, STARD10, STARD13, STARD3, STARD3NL, STARD4, STARD5,
STARD6, STARD7, STARD9, STAT1, STAT2, STAT3, STAT4, STAT5A, STAT5B, STAT6, STAU1, STAU2, STBD1, STC2, STEAP1, STEAP1B, STEAP2, STEAP3, STEAP4, STEEP1, STIL, STIM1, STIM2, STIMATE, STIMATE-MUSTN1,
STING1, STIP1, STK10, STK11, STK11IP, STK16, STK17A, STK17B, STK24, STK25, STK26, STK3, STK32A, STK32B, STK32C, STK33, STK35, STK36, STK38, STK38L, STK39, STK4, STK40, STKLD1, STMN1,
STMN2, STMN3, STMP1, STN1, STOM, STOML1, STOML2, STON2, STOX1, STOX2, STPG1, STPG2, STPG3, STRA6, STRA8, STRADA, STRADB, STRAP, STRBP, STRIP1, STRIP2, STRN, STRN3, STRN4, STT3A,
STT3B, STUB1, STUM, STX10, STX11, STX12, STX16, STX16-NPEPL1, STX17, STX18, STX19, STX1A, STX1B, STX2, STX3, STX4, STX5, STX6, STX7, STX8, STXBP1, STXBP2, STXBP3, STXBP4, STXBP5,
STXBP5L, STXBP6, STYK1, STYX, STYXL1, SUB1, SUCLA2, SUCLG1, SUCLG2, SUCNR1, SUCO, SUDS3, SUFU, SUGCT, SUGP1, SUGP2, SUGT1, SULF2, SULT1A1, SULT1A2, SULT1B1, SULT1C2, SULT1C4, SULT2A1, SULT2B1,
SULT4A1, SULT6B1, SUMF1, SUMF2, SUMO1, SUMO2, SUMO3, SUN1, SUN2, SUN3, SUN5, SUOX, SUPT16H, SUPT20H, SUPT3H, SUPT4H1, SUPT5H, SUPT6H, SUPT7L, SUPV3L1, SURF1, SURF2, SURF4, SURF6, SUSD1,
SUSD2, SUSD3, SUSD4, SUSD6, SUV39H1, SUV39H2, SUZ12, SV2A, SV2B, SV2C, SVBP, SVIL, SVIP, SVOP, SVOPL, SWAP70, SWI5, SWSAP1, SWT1, SYAP1, SYBU, SYCE1L, SYCE2, SYCE3, SYCN,
SYCP2, SYCP2L, SYDE1, SYDE2, SYF2, SYK, SYMPK, SYN1, SYN2, SYN3, SYNC, SYNCRIP, SYNDIG1, SYNE1, SYNE2, SYNE3, SYNE4, SYNGAP1, SYNGR1, SYNGR2, SYNGR3, SYNGR4, SYNJ1, SYNJ2, SYNJ2BP,
SYNJ2BP-COX16, SYNM, SYNPO, SYNPO2, SYNPR, SYNRG, SYP, SYPL1, SYPL2, SYS1, SYS1-DBNDD2, SYT1, SYT10, SYT11, SYT12, SYT13, SYT14, SYT16, SYT17, SYT2, SYT3, SYT5, SYT6, SYT7, SYT8,
SYTL1, SYTL2, SYTL3, SYTL4, SYTL5, SYVN1, SZRD1, SZT2, TAB1, TAB2, TAB3, TACC1, TACC2, TACC3, TACO1, TACR1, TACR2, TACSTD2, TADA1, TADA2B, TADA3, TAF1, TAF10, TAF11, TAF11L11,
TAF12, TAF13, TAF15, TAF1A, TAF1B, TAF1C, TAF1D, TAF1L, TAF2, TAF3, TAF4, TAF4B, TAF5, TAF5L, TAF6, TAF6L, TAF7, TAF8, TAF9, TAF9B, TAFA2, TAFA3, TAFA4, TAFA5, TAFAZZIN,
TAGAP, TAGLN, TAGLN2, TAL1, TALDO1, TAMALIN, TAMM41, TANC1, TANGO2, TANGO6, TANK, TAOK1, TAOK2, TAOK3, TAP1, TAP2, TAPBP, TAPBPL, TAPT1, TARBP1, TARBP2, TARDBP, TARS1, TARS2, TARS3,
TAS1R1, TAS2R14, TAS2R19, TAS2R38, TASOR, TASOR2, TASP1, TATDN1, TATDN2, TATDN3, TAX1BP1, TAX1BP3, TBATA, TBC1D1, TBC1D10A, TBC1D10B, TBC1D10C, TBC1D12, TBC1D13, TBC1D14, TBC1D15, TBC1D16, TBC1D17, TBC1D19, TBC1D2,
TBC1D20, TBC1D22A, TBC1D22B, TBC1D23, TBC1D24, TBC1D25, TBC1D2B, TBC1D30, TBC1D31, TBC1D32, TBC1D4, TBC1D5, TBC1D7, TBC1D8, TBC1D8B, TBC1D9, TBC1D9B, TBCA, TBCB, TBCC, TBCCD1, TBCD, TBCE, TBCEL, TBCK,
TBK1, TBKBP1, TBL1X, TBL1XR1, TBL1Y, TBL2, TBL3, TBP, TBPL1, TBPL2, TBR1, TBX1, TBX10, TBX15, TBX18, TBX2, TBX20, TBX21, TBX3, TBX4, TBX5, TBX6, TBXA2R, TBXAS1, TBXT,
TC2N, TCAF1, TCAF2C, TCAIM, TCEA1, TCEA2, TCEA3, TCEAL1, TCEAL8, TCEANC, TCEANC2, TCERG1, TCERG1L, TCF12, TCF15, TCF19, TCF20, TCF24, TCF25, TCF3, TCF4, TCF7, TCF7L1, TCF7L2, TCFL5,
TCHP, TCIM, TCIRG1, TCL1A, TCN1, TCN2, TCOF1, TCP1, TCP11, TCP11L1, TCP11L2, TCTA, TCTN1, TCTN2, TCTN3, TDG, TDP1, TDP2, TDRD1, TDRD10, TDRD15, TDRD3, TDRD5, TDRD6, TDRD7,
TDRD9, TDRKH, TDRP, TEAD1, TEAD2, TEAD3, TEAD4, TEC, TECPR1, TECPR2, TECR, TEDC1, TEDC2, TEF, TEFM, TEKT1, TEKTIP1, TELO2, TEN1, TENM3, TENM4, TENT2, TENT4A, TENT4B, TENT5A,
TENT5B, TENT5C, TENT5D, TEP1, TEPSIN, TERF1, TERF2, TERF2IP, TERT, TES, TESC, TESK1, TESK2, TESMIN, TESPA1, TET1, TET2, TET3, TEX10, TEX14, TEX19, TEX2, TEX22, TEX26, TEX261,
TEX264, TEX30, TEX36, TEX38, TEX47, TEX48, TEX53, TEX55, TEX56P, TEX9, TF, TFAM, TFAP2A, TFAP2B, TFAP2C, TFAP4, TFB1M, TFB2M, TFCP2, TFCP2L1, TFDP1, TFDP2, TFE3, TFEB, TFF1,
TFF2, TFF3, TFG, TFIP11, TFPI, TFPI2, TFPT, TFR2, TFRC, TG, TGDS, TGFA, TGFB1, TGFB1I1, TGFB2, TGFB3, TGFBI, TGFBR1, TGFBR2, TGFBR3, TGFBR3L, TGFBRAP1, TGIF1, TGIF2, TGIF2-RAB5IF,
TGIF2LX, TGM1, TGM2, TGM4, TGM6, TGM7, TGOLN2, TGS1, TH, THADA, THAP1, THAP10, THAP11, THAP12, THAP2, THAP3, THAP4, THAP5, THAP6, THAP7, THAP8, THAP9, THBD, THBS1, THBS3,
THBS4, THEM4, THEM6, THG1L, THNSL1, THNSL2, THOC1, THOC2, THOC3, THOC5, THOC6, THOC7, THOP1, THPO, THRAP3, THRB, THSD1, THSD4, THSD8, THTPA, THUMPD1, THUMPD3, THY1, THYN1, TIA1,
TIAL1, TIAM1, TIAM2, TICAM1, TICAM2, TICRR, TIE1, TIFA, TIGAR, TIGD1, TIGD2, TIGD3, TIGD4, TIGD5, TIGD6, TIGD7, TIGIT, TIMCC, TIMELESS, TIMM10, TIMM10B, TIMM13, TIMM17A, TIMM17B, TIMM21,
TIMM22, TIMM23, TIMM23B, TIMM29, TIMM44, TIMM50, TIMM8A, TIMM8B, TIMM9, TIMMDC1, TIMP1, TIMP2, TIMP3, TIMP4, TINAGL1, TINCR, TINF2, TIPARP, TIPE1, TIPE2, TIPIN, TIPRL, TIRAP, TJAP1, TJP1,
TJP2, TJP3, TK1, TK2, TKFC, TKT, TKTL1, TKTL2, TLCD1, TLCD2, TLCD3A, TLCD3B, TLCD4, TLCD4-RWDD3, TLCD5, TLDC2, TLE1, TLE2, TLE3, TLE4, TLE5, TLE6, TLK1, TLK2, TLL1,
TLL2, TLN1, TLN2, TLNRD1, TLR1, TLR10, TLR3, TLR5, TLR6, TLR7, TLR9, TLX1, TLX3, TM2D1, TM2D2, TM2D3, TM4SF1, TM4SF19, TM4SF4, TM4SF5, TM6SF1, TM7SF2, TM7SF3, TM9SF1, TM9SF2,
TM9SF3, TM9SF4, TMA16, TMA7, TMBIM1, TMBIM4, TMBIM6, TMC1, TMC4, TMC5, TMC6, TMC7, TMC8, TMCC1, TMCC2, TMCC3, TMCO1, TMCO2, TMCO4, TMCO6, TMED1, TMED10, TMED2, TMED3, TMED4,
TMED5, TMED6, TMED7, TMED8, TMED9, TMEFF1, TMEM101, TMEM102, TMEM105, TMEM106A, TMEM106B, TMEM106C, TMEM107, TMEM108, TMEM109, TMEM11, TMEM114, TMEM115, TMEM116, TMEM117, TMEM120A, TMEM120B, TMEM121, TMEM121B, TMEM123,
TMEM125, TMEM126A, TMEM126B, TMEM127, TMEM128, TMEM129, TMEM131, TMEM131L, TMEM132A, TMEM132B, TMEM132D, TMEM132E, TMEM134, TMEM135, TMEM138, TMEM139, TMEM140, TMEM141, TMEM143, TMEM144, TMEM145, TMEM147, TMEM14A, TMEM14B, TMEM14C,
TMEM150A, TMEM150B, TMEM150C, TMEM154, TMEM156, TMEM160, TMEM161A, TMEM161B, TMEM163, TMEM164, TMEM165, TMEM167A, TMEM167B, TMEM168, TMEM169, TMEM170A, TMEM170B, TMEM175, TMEM177, TMEM178A, TMEM178B, TMEM179B, TMEM18, TMEM181, TMEM182,
TMEM183A, TMEM184A, TMEM184B, TMEM184C, TMEM185A, TMEM185B, TMEM186, TMEM187, TMEM190, TMEM191B, TMEM191C, TMEM192, TMEM198, TMEM200A, TMEM200B, TMEM200C, TMEM201, TMEM202, TMEM203, TMEM204, TMEM205, TMEM208, TMEM209, TMEM210, TMEM212,
TMEM214, TMEM215, TMEM216, TMEM217, TMEM218, TMEM219, TMEM220, TMEM221, TMEM222, TMEM223, TMEM229A, TMEM229B, TMEM230, TMEM231, TMEM232, TMEM234, TMEM235, TMEM237, TMEM238, TMEM239, TMEM240, TMEM242, TMEM243, TMEM245, TMEM247,
TMEM248, TMEM25, TMEM250, TMEM253, TMEM254, TMEM255B, TMEM256, TMEM256-PLSCR3, TMEM258, TMEM259, TMEM260, TMEM263, TMEM266, TMEM267, TMEM268, TMEM271, TMEM272, TMEM273, TMEM275, TMEM278, TMEM33, TMEM35B, TMEM37, TMEM38A, TMEM38B,
TMEM39A, TMEM39B, TMEM41A, TMEM41B, TMEM42, TMEM43, TMEM44, TMEM45A, TMEM45B, TMEM47, TMEM50A, TMEM50B, TMEM51, TMEM52, TMEM53, TMEM54, TMEM59, TMEM59L, TMEM60, TMEM61, TMEM62, TMEM63A, TMEM63B, TMEM63C, TMEM64,
TMEM65, TMEM67, TMEM68, TMEM69, TMEM70, TMEM71, TMEM72, TMEM74, TMEM74B, TMEM79, TMEM80, TMEM81, TMEM82, TMEM86A, TMEM86B, TMEM87A, TMEM87B, TMEM88, TMEM8B, TMEM9, TMEM91, TMEM92, TMEM94, TMEM97, TMEM98,
TMEM9B, TMF1, TMIE, TMIGD1, TMIGD2, TMIGD3, TMLHE, TMOD1, TMOD2, TMOD3, TMPO, TMPPE, TMPRSS11B, TMPRSS11F, TMPRSS13, TMPRSS2, TMPRSS3, TMPRSS4, TMPRSS5, TMPRSS6, TMPRSS9, TMSB10, TMSB15A, TMSB15B, TMSB4X,
TMSB4Y, TMT1B, TMTC1, TMTC2, TMTC3, TMTC4, TMUB1, TMUB2, TMX1, TMX2, TMX3, TMX4, TNC, TNF, TNFAIP1, TNFAIP2, TNFAIP3, TNFAIP8, TNFRSF10A, TNFRSF10B, TNFRSF10C, TNFRSF10D, TNFRSF11B, TNFRSF12A, TNFRSF13B,
TNFRSF13C, TNFRSF14, TNFRSF17, TNFRSF18, TNFRSF19, TNFRSF1A, TNFRSF1B, TNFRSF21, TNFRSF25, TNFRSF4, TNFRSF6B, TNFRSF8, TNFSF10, TNFSF11, TNFSF12, TNFSF13, TNFSF13B, TNFSF14, TNFSF15, TNFSF18, TNFSF4, TNFSF8, TNFSF9, TNIK, TNIP1,
TNIP2, TNK1, TNK2, TNKS, TNKS2, TNNC1, TNNC2, TNNI2, TNNI3, TNNI3K, TNNT1, TNNT2, TNNT3, TNPO1, TNPO2, TNPO3, TNRC18, TNRC6A, TNRC6B, TNRC6C, TNS1, TNS2, TNS3, TNS4, TNXB,
TOB1, TOB2, TOE1, TOGARAM1, TOGARAM2, TOLLIP, TOM1, TOM1L1, TOM1L2, TOMM20, TOMM20L, TOMM22, TOMM34, TOMM40, TOMM40L, TOMM5, TOMM6, TOMM7, TOMM70, TONSL, TOP1, TOP1MT, TOP2A, TOP2B, TOP3A,
TOP3B, TOP6BL, TOPAZ1, TOPBP1, TOPORS, TOR1A, TOR1AIP1, TOR1AIP2, TOR1B, TOR2A, TOR3A, TOR4A, TOX, TOX2, TOX3, TOX4, TP53, TP53BP1, TP53BP2, TP53I11, TP53I13, TP53I3, TP53INP1, TP53INP2, TP53RK,
TP53TG5, TP73, TPBG, TPCN1, TPCN2, TPD52, TPD52L1, TPD52L2, TPD52L3, TPGS1, TPGS2, TPH2, TPI1, TPK1, TPM1, TPM2, TPM3, TPM4, TPMT, TPO, TPP1, TPP2, TPPP2, TPPP3, TPR,
TPRA1, TPRG1, TPRG1L, TPRKB, TPRN, TPST1, TPST2, TPT1, TPX2, TRA2A, TRA2B, TRABD, TRABD2A, TRABD2B, TRAC, TRADD, TRAF1, TRAF2, TRAF3, TRAF3IP2, TRAF3IP3, TRAF4, TRAF5, TRAF6, TRAF7,
TRAFD1, TRAIP, TRAJ10, TRAJ11, TRAJ12, TRAJ20, TRAJ21, TRAJ22, TRAJ29, TRAJ30, TRAJ31, TRAJ35, TRAJ41, TRAJ42, TRAJ6, TRAJ7, TRAK1, TRAK2, TRAM1, TRAM2, TRANK1, TRAP1, TRAPPC1, TRAPPC10, TRAPPC11,
TRAPPC12, TRAPPC13, TRAPPC14, TRAPPC2, TRAPPC2B, TRAPPC2L, TRAPPC3, TRAPPC4, TRAPPC5, TRAPPC6A, TRAPPC6B, TRAPPC8, TRAPPC9, TRAT1, TRAV1-2, TRAV10, TRAV12-2, TRAV12-3, TRAV13-1, TRAV13-2, TRAV14DV4, TRAV16, TRAV17, TRAV18, TRAV19,
TRAV2, TRAV22, TRAV23DV6, TRAV26-1, TRAV26-2, TRAV29DV5, TRAV3, TRAV34, TRAV36DV7, TRAV4, TRAV40, TRAV41, TRAV5, TRAV6, TRAV8-2, TRAV8-3, TRAV8-4, TRAV8-6, TRAV8-7, TRAV9-2, TRBC2, TRBJ2-5, TRBJ2-6, TRBJ2-7, TRBV11-3,
TRBV13, TRBV20-1, TRBV24-1, TRBV25-1, TRBV27, TRBV6-1, TRBV7-2, TRBV7-3, TRBV7-4, TRBV7-6, TRBV7-7, TRDMT1, TRDV1, TRDV3, TREM1, TREML1, TREML2, TRERF1, TREX1, TREX2, TRGJP, TRGV1, TRGV2, TRGV3, TRGV4,
TRGV8, TRGV9, TRIAP1, TRIB1, TRIB2, TRIB3, TRIL, TRIM11, TRIM13, TRIM14, TRIM15, TRIM16, TRIM16L, TRIM17, TRIM2, TRIM21, TRIM22, TRIM23, TRIM24, TRIM25, TRIM26, TRIM27, TRIM28, TRIM29, TRIM32,
TRIM33, TRIM34, TRIM35, TRIM36, TRIM37, TRIM38, TRIM39, TRIM4, TRIM40, TRIM41, TRIM44, TRIM45, TRIM46, TRIM47, TRIM5, TRIM50, TRIM52, TRIM56, TRIM58, TRIM59, TRIM6, TRIM6-TRIM34, TRIM60, TRIM61, TRIM62,
TRIM65, TRIM66, TRIM67, TRIM68, TRIM69, TRIM7, TRIM71, TRIM74, TRIM8, TRIM9, TRIML1, TRIO, TRIOBP, TRIP10, TRIP11, TRIP12, TRIP13, TRIP4, TRIP6, TRIQK, TRIR, TRIT1, TRMO, TRMT1, TRMT10A,
TRMT10B, TRMT10C, TRMT11, TRMT112, TRMT13, TRMT1L, TRMT2A, TRMT2B, TRMT44, TRMT5, TRMT6, TRMT61A, TRMT61B, TRMT9B, TRMU, TRNAU1AP, TRNP1, TRNT1, TRO, TROAP, TRPA1, TRPC1, TRPC3, TRPC4, TRPC4AP,
TRPC5OS, TRPC7, TRPM1, TRPM2, TRPM3, TRPM4, TRPM7, TRPM8, TRPS1, TRPT1, TRPV1, TRPV2, TRPV3, TRPV4, TRUB1, TRUB2, TSACC, TSC1, TSC2, TSC22D1, TSC22D2, TSC22D3, TSC22D4, TSEN15, TSEN2,
TSEN34, TSEN54, TSFM, TSG101, TSGA10, TSGA10IP, TSHR, TSHZ1, TSHZ2, TSHZ3, TSKU, TSLIG1, TSLIG2, TSLIG3A, TSLIG3B, TSLIG3C, TSLP, TSN, TSNARE1, TSNAX, TSNAX-DISC1, TSNAXIP1, TSPAN1, TSPAN10, TSPAN11,
TSPAN12, TSPAN13, TSPAN14, TSPAN15, TSPAN16, TSPAN17, TSPAN18, TSPAN19, TSPAN3, TSPAN31, TSPAN32, TSPAN33, TSPAN4, TSPAN5, TSPAN6, TSPAN8, TSPAN9, TSPEAR, TSPO, TSPOAP1, TSPYL1, TSPYL2, TSPYL4, TSPYL5, TSR1,
TSR2, TSR3, TSSC4, TSSK3, TSSK6, TST, TSTD1, TSTD2, TSTD3P, TTBK1, TTBK2, TTC1, TTC12, TTC13, TTC14, TTC16, TTC17, TTC19, TTC21A, TTC21B, TTC22, TTC23, TTC23L, TTC24, TTC27,
TTC28, TTC3, TTC31, TTC32, TTC33, TTC34, TTC36, TTC38, TTC39A, TTC39B, TTC39C, TTC4, TTC5, TTC6, TTC7A, TTC7B, TTC8, TTC9, TTC9B, TTC9C, TTF1, TTF2, TTI1, TTI2, TTK,
TTL, TTLL1, TTLL10, TTLL11, TTLL12, TTLL13, TTLL3, TTLL4, TTLL5, TTLL6, TTLL8, TTLL9, TTN, TTPA, TTPAL, TTR, TTYH1, TTYH2, TTYH3, TUB, TUBA1A, TUBA1B, TUBA1C, TUBA4A, TUBA4B,
TUBA8, TUBAL3, TUBB, TUBB2A, TUBB2B, TUBB3, TUBB4A, TUBB4B, TUBB6, TUBD1, TUBE1, TUBG1, TUBG2, TUBGCP2, TUBGCP3, TUBGCP4, TUBGCP5, TUBGCP6, TUFM, TUFT1, TULP2, TULP3, TULP4, TUSC1, TUSC2,
TUSC3, TUT1, TUT4, TUT7, TVP23B, TVP23C, TWF1, TWF2, TWIST1, TWIST2, TWNK, TWSG1, TXK, TXLNA, TXLNB, TXLNG, TXN, TXN2, TXNDC11, TXNDC12, TXNDC15, TXNDC16, TXNDC17, TXNDC2, TXNDC5,
TXNDC8, TXNDC9, TXNIP, TXNL1, TXNL4A, TXNL4B, TXNRD1, TXNRD2, TXNRD3, TYK2, TYMP, TYMS, TYRO3, TYROBP, TYSND1, TYW1, TYW1B, TYW2, TYW3, TYW5, TZMP1, U2AF1L4, U2AF2, U2SURP, UACA,
UAP1, UAP1L1, UBA1, UBA2, UBA3, UBA5, UBA52, UBA6, UBA7, UBAC1, UBAC2, UBALD1, UBALD2, UBAP1, UBAP1L, UBAP2, UBAP2L, UBASH3A, UBASH3B, UBB, UBC, UBE2A, UBE2B, UBE2C, UBE2D1,
UBE2D2, UBE2D3, UBE2D4, UBE2E1, UBE2E3, UBE2F, UBE2F-SCLY, UBE2G1, UBE2G2, UBE2H, UBE2I, UBE2J1, UBE2J2, UBE2K, UBE2L3, UBE2L5, UBE2L6, UBE2M, UBE2N, UBE2O, UBE2Q1, UBE2Q2, UBE2R2, UBE2S, UBE2T,
UBE2V1, UBE2V2, UBE2W, UBE2Z, UBE3A, UBE3B, UBE3C, UBE3D, UBE4A, UBE4B, UBFD1, UBIAD1, UBL3, UBL4A, UBL5, UBL7, UBLCP1, UBN1, UBN2, UBOX5, UBP1, UBQLN1, UBQLN2, UBQLN4, UBR1,
UBR2, UBR3, UBR4, UBR5, UBR7, UBTD1, UBTD2, UBTF, UBXN1, UBXN10, UBXN11, UBXN2A, UBXN2B, UBXN4, UBXN6, UBXN7, UBXN8, UCHL3, UCHL5, UCK1, UCK2, UCKL1, UCN2, UCP2, UCP3,
UEVLD, UFC1, UFD1, UFL1, UFM1, UFSP1, UFSP2, UGCG, UGDH, UGGT1, UGGT2, UGP2, UGT1A5, UGT1A6, UGT2A3, UGT2B4, UGT2B7, UGT3A1, UGT8, UHMK1, UHRF1, UHRF2, UIMC1, ULBP1, ULBP2,
ULBP3, ULK1, ULK2, ULK3, ULK4, UMAD1, UMODL1, UMPS, UNC119, UNC119B, UNC13A, UNC13B, UNC13D, UNC45A, UNC50, UNC5A, UNC5B, UNC5C, UNC5CL, UNC5D, UNC79, UNC80, UNC93A, UNC93B1, UNCX,
UNG, UNK, UNKL, UPB1, UPF1, UPF2, UPF3A, UPF3B, UPK1A, UPK2, UPK3A, UPK3BL1, UPP1, UPP2, UPRT, UQCC1, UQCC2, UQCC3, UQCC4, UQCC5, UQCC6, UQCR10, UQCR11, UQCRB, UQCRC1,
UQCRC2, UQCRH, UQCRQ, URB1, URB2, URGCP, URGCP-MRPS24, URI1, URM1, UROD, UROS, USB1, USE1, USF1, USF2, USF3, USH1C, USH1G, USH2A, USHBP1, USO1, USP1, USP10, USP11, USP12,
USP13, USP14, USP15, USP16, USP18, USP19, USP2, USP20, USP21, USP22, USP24, USP25, USP27X, USP28, USP29, USP3, USP30, USP31, USP32, USP33, USP34, USP35, USP36, USP37, USP38,
USP39, USP4, USP40, USP42, USP43, USP44, USP45, USP46, USP47, USP48, USP49, USP5, USP50, USP51, USP53, USP54, USP6NL, USP7, USP8, USP9X, USP9Y, USPL1, UST, UTP11, UTP14A,
UTP15, UTP18, UTP20, UTP23, UTP25, UTP3, UTP4, UTP6, UTRN, UTS2B, UTS2R, UVRAG, UVSSA, UXS1, UXT, VAC14, VAMP1, VAMP2, VAMP3, VAMP4, VAMP7, VAMP8, VANGL1, VANGL2, VAPA,
VAPB, VARS1, VARS2, VASH1, VASH2, VASN, VASP, VAT1, VAT1L, VAV1, VAV2, VAV3, VAX1, VAX2, VBP1, VCAM1, VCAN, VCF1, VCF2, VCL, VCP, VCPIP1, VCPKMT, VDAC1, VDAC2,
VDAC3, VDR, VEGFA, VEGFB, VEGFC, VENTX, VEPH1, VEZF1, VEZT, VGF, VGLL2, VGLL3, VGLL4, VHL, VIL1, VILL, VIM, VIPAS39, VIPR1, VIPR2, VIRMA, VKORC1, VKORC1L1, VLDLR, VMA12,
VMA21, VMA22, VMAC, VMO1, VMP1, VNN1, VNN2, VNN3P, VOPP1, VPREB1, VPS11, VPS13A, VPS13B, VPS13C, VPS13D, VPS16, VPS18, VPS25, VPS26A, VPS26B, VPS26C, VPS28, VPS29, VPS33A, VPS33B,
VPS35, VPS35L, VPS36, VPS37A, VPS37B, VPS37C, VPS37D, VPS39, VPS41, VPS45, VPS4A, VPS4B, VPS50, VPS51, VPS52, VPS53, VPS54, VPS72, VPS8, VPS9D1, VRK1, VRK2, VRK3, VRTN, VSIG10,
VSIG2, VSIR, VSNL1, VSTM1, VSTM2A, VSTM2L, VSTM5, VTA1, VTI1A, VTI1B, VTN, VWA1, VWA2, VWA3B, VWA5A, VWA5B1, VWA5B2, VWA7, VWA8, VWC2L, VWCE, VWDE, VXN, WAC, WAPL,
WARS1, WARS2, WAS, WASF1, WASF2, WASF3, WASHC2A, WASHC2C, WASHC3, WASHC4, WASHC5, WASL, WBP1, WBP11, WBP1L, WBP2, WBP2NL, WBP4, WDCP, WDFY1, WDFY2, WDFY3, WDFY4, WDHD1, WDPCP,
WDR1, WDR11, WDR12, WDR13, WDR17, WDR18, WDR19, WDR20, WDR24, WDR25, WDR26, WDR27, WDR3, WDR31, WDR33, WDR35, WDR36, WDR37, WDR38, WDR4, WDR41, WDR43, WDR44, WDR45, WDR45B,
WDR46, WDR47, WDR48, WDR5, WDR53, WDR54, WDR55, WDR59, WDR5B, WDR6, WDR62, WDR64, WDR7, WDR70, WDR73, WDR74, WDR75, WDR76, WDR77, WDR81, WDR82, WDR83, WDR83OS, WDR86, WDR87,
WDR88, WDR89, WDR90, WDR91, WDR93, WDR97, WDSUB1, WDTC1, WEE1, WFDC10A, WFDC11, WFDC2, WFDC3, WFIKKN1, WFS1, WHAMM, WHR1, WHRN, WIF1, WIPF1, WIPF2, WIPF3, WIPI1, WIPI2, WIZ,
WLS, WNK1, WNK2, WNK3, WNK4, WNT1, WNT10A, WNT10B, WNT11, WNT16, WNT2, WNT2B, WNT3, WNT3A, WNT4, WNT5A, WNT5B, WNT7A, WNT7B, WNT9A, WNT9B, WRAP53, WRAP73, WRN, WRNIP1,
WSB1, WSB2, WSCD1, WSCD2, WTAP, WTIP, WWC1, WWC2, WWOX, WWP1, WWP2, WWTR1, XAB2, XAF1, XBP1, XDH, XIAP, XIRP2, XK, XKR4, XKR5, XKR6, XKR7, XKR8, XKR9,
XPA, XPC, XPNPEP1, XPNPEP2, XPNPEP3, XPO1, XPO4, XPO5, XPO6, XPO7, XPOT, XPR1, XRCC1, XRCC2, XRCC3, XRCC4, XRCC5, XRCC6, XRN1, XRN2, XRRA1, XTBD1, XXYLT1, XYLB, XYLT1,
XYLT2, YAE1, YAF2, YAP1, YARS1, YARS2, YBEY, YBX1, YBX2, YBX3, YDJC, YEATS2, YEATS4, YES1, YIF1A, YIF1B, YIPF1, YIPF2, YIPF3, YIPF4, YIPF5, YIPF6, YIPF7, YJU2, YJU2B,
YKT6, YLPM1, YME1L1, YOD1, YPEL1, YPEL2, YPEL3, YPEL4, YPEL5, YRDC, YTHDC1, YTHDC2, YTHDF1, YTHDF2, YTHDF3, YWHAB, YWHAE, YWHAG, YWHAH, YWHAQ, YWHAZ, YY1, YY1AP1, ZACN, ZAP70,
ZAR1L, ZBBX, ZBED1, ZBED11, ZBED3, ZBED4, ZBED5, ZBED6, ZBED8, ZBED8L, ZBP1, ZBTB1, ZBTB10, ZBTB11, ZBTB12, ZBTB14, ZBTB16, ZBTB17, ZBTB18, ZBTB2, ZBTB20, ZBTB21, ZBTB22, ZBTB24, ZBTB25,
ZBTB26, ZBTB3, ZBTB32, ZBTB33, ZBTB34, ZBTB35, ZBTB37, ZBTB38, ZBTB39, ZBTB4, ZBTB40, ZBTB41, ZBTB42, ZBTB43, ZBTB44, ZBTB45, ZBTB46, ZBTB47, ZBTB48, ZBTB49, ZBTB5, ZBTB6, ZBTB7A, ZBTB7B, ZBTB7C,
ZBTB8A, ZBTB8B, ZBTB9, ZC2HC1A, ZC2HC1C, ZC3H10, ZC3H11A, ZC3H11D, ZC3H12A, ZC3H12C, ZC3H12D, ZC3H13, ZC3H14, ZC3H15, ZC3H18, ZC3H3, ZC3H4, ZC3H6, ZC3H7A, ZC3H7B, ZC3H8, ZC3HAV1, ZC3HAV1L, ZC3HC1, ZC4H2,
ZCCHC10, ZCCHC14, ZCCHC17, ZCCHC18, ZCCHC2, ZCCHC24, ZCCHC4, ZCCHC7, ZCCHC8, ZCCHC9, ZCRB1, ZCWPW1, ZCWPW2, ZDBF2, ZDHHC1, ZDHHC11, ZDHHC12, ZDHHC13, ZDHHC14, ZDHHC16, ZDHHC17, ZDHHC18, ZDHHC19, ZDHHC2, ZDHHC20,
ZDHHC21, ZDHHC22, ZDHHC23, ZDHHC24, ZDHHC3, ZDHHC4, ZDHHC5, ZDHHC6, ZDHHC7, ZDHHC8, ZDHHC9, ZEB1, ZEB2, ZER1, ZFAND1, ZFAND2A, ZFAND2B, ZFAND3, ZFAND4, ZFAND5, ZFAND6, ZFAT, ZFC3H1, ZFHX2, ZFHX3,
ZFP1, ZFP14, ZFP2, ZFP28, ZFP3, ZFP30, ZFP36, ZFP36L1, ZFP36L2, ZFP37, ZFP41, ZFP62, ZFP64, ZFP69, ZFP69B, ZFP82, ZFP90, ZFP91, ZFP91-CNTF, ZFPL1, ZFPM1, ZFPM2, ZFR, ZFTA, ZFTRAF1,
ZFX, ZFY, ZFYVE1, ZFYVE16, ZFYVE19, ZFYVE21, ZFYVE26, ZFYVE27, ZFYVE28, ZFYVE9, ZG16B, ZGLP1, ZGPAT, ZGRF1, ZHX1, ZHX1-C8orf76, ZHX2, ZHX3, ZIC1, ZIC2, ZIC4, ZIC5, ZIK1, ZIM2, ZKSCAN1,
ZKSCAN2, ZKSCAN3, ZKSCAN4, ZKSCAN5, ZKSCAN7, ZKSCAN8, ZMAT1, ZMAT2, ZMAT3, ZMAT4, ZMAT5, ZMIZ1, ZMIZ2, ZMPSTE24, ZMYM1, ZMYM2, ZMYM3, ZMYM4, ZMYM5, ZMYM6, ZMYND10, ZMYND11, ZMYND12, ZMYND15, ZMYND19,
ZMYND8, ZNF10, ZNF100, ZNF101, ZNF106, ZNF107, ZNF112, ZNF114, ZNF117, ZNF12, ZNF121, ZNF132, ZNF133, ZNF134, ZNF135, ZNF136, ZNF138, ZNF14, ZNF140, ZNF141, ZNF142, ZNF143, ZNF146, ZNF148, ZNF154,
ZNF155, ZNF16, ZNF160, ZNF165, ZNF169, ZNF17, ZNF174, ZNF175, ZNF177, ZNF18, ZNF180, ZNF181, ZNF182, ZNF184, ZNF185, ZNF189, ZNF19, ZNF195, ZNF197, ZNF2, ZNF20, ZNF200, ZNF202, ZNF205, ZNF207,
ZNF211, ZNF212, ZNF213, ZNF214, ZNF215, ZNF217, ZNF219, ZNF22, ZNF221, ZNF222, ZNF223, ZNF224, ZNF225, ZNF226, ZNF227, ZNF229, ZNF23, ZNF230, ZNF232, ZNF233, ZNF234, ZNF235, ZNF236, ZNF239, ZNF24,
ZNF248, ZNF25, ZNF250, ZNF251, ZNF253, ZNF254, ZNF256, ZNF257, ZNF26, ZNF260, ZNF263, ZNF264, ZNF266, ZNF267, ZNF268, ZNF273, ZNF274, ZNF275, ZNF276, ZNF277, ZNF28, ZNF280A, ZNF280B, ZNF280C, ZNF280D,
ZNF281, ZNF282, ZNF283, ZNF284, ZNF285, ZNF286A, ZNF286B, ZNF287, ZNF292, ZNF296, ZNF3, ZNF30, ZNF300, ZNF302, ZNF304, ZNF311, ZNF316, ZNF317, ZNF318, ZNF319, ZNF32, ZNF320, ZNF321P, ZNF322, ZNF324,
ZNF324B, ZNF326, ZNF329, ZNF331, ZNF333, ZNF334, ZNF335, ZNF337, ZNF33A, ZNF33B, ZNF34, ZNF341, ZNF343, ZNF345, ZNF346, ZNF347, ZNF35, ZNF350, ZNF354A, ZNF354B, ZNF354C, ZNF358, ZNF362, ZNF366, ZNF367,
ZNF37A, ZNF382, ZNF383, ZNF384, ZNF385A, ZNF385C, ZNF391, ZNF394, ZNF395, ZNF396, ZNF397, ZNF398, ZNF404, ZNF407, ZNF408, ZNF41, ZNF410, ZNF414, ZNF415, ZNF416, ZNF417, ZNF418, ZNF419, ZNF420, ZNF423,
ZNF425, ZNF426, ZNF428, ZNF429, ZNF43, ZNF430, ZNF431, ZNF432, ZNF433, ZNF436, ZNF438, ZNF439, ZNF44, ZNF440, ZNF441, ZNF442, ZNF443, ZNF444, ZNF445, ZNF446, ZNF449, ZNF45, ZNF451, ZNF454, ZNF460,
ZNF461, ZNF462, ZNF467, ZNF468, ZNF469, ZNF470, ZNF471, ZNF473, ZNF48, ZNF480, ZNF484, ZNF485, ZNF486, ZNF487, ZNF488, ZNF490, ZNF491, ZNF492, ZNF493, ZNF496, ZNF497, ZNF500, ZNF501, ZNF502, ZNF503,
ZNF506, ZNF507, ZNF510, ZNF511, ZNF511-PRAP1, ZNF512, ZNF512B, ZNF513, ZNF514, ZNF516, ZNF517, ZNF518A, ZNF518B, ZNF519, ZNF521, ZNF524, ZNF525, ZNF526, ZNF527, ZNF528, ZNF529, ZNF530, ZNF534, ZNF536, ZNF540,
ZNF541, ZNF543, ZNF544, ZNF546, ZNF547, ZNF548, ZNF549, ZNF550, ZNF551, ZNF552, ZNF554, ZNF555, ZNF556, ZNF557, ZNF558, ZNF559, ZNF560, ZNF561, ZNF562, ZNF563, ZNF564, ZNF565, ZNF566, ZNF567, ZNF568,
ZNF569, ZNF57, ZNF570, ZNF571, ZNF572, ZNF573, ZNF574, ZNF575, ZNF576, ZNF577, ZNF578, ZNF579, ZNF580, ZNF581, ZNF582, ZNF583, ZNF584, ZNF585A, ZNF585B, ZNF586, ZNF587, ZNF587B, ZNF589, ZNF592, ZNF593,
ZNF594, ZNF595, ZNF596, ZNF597, ZNF598, ZNF599, ZNF600, ZNF605, ZNF606, ZNF607, ZNF609, ZNF610, ZNF611, ZNF613, ZNF614, ZNF615, ZNF616, ZNF619, ZNF620, ZNF621, ZNF622, ZNF623, ZNF624, ZNF625, ZNF625-ZNF20,
ZNF626, ZNF627, ZNF628, ZNF629, ZNF630, ZNF638, ZNF639, ZNF641, ZNF644, ZNF646, ZNF648, ZNF649, ZNF652, ZNF653, ZNF654, ZNF655, ZNF658, ZNF66, ZNF660, ZNF664, ZNF665, ZNF667, ZNF668, ZNF669, ZNF670,
ZNF670-ZNF695, ZNF671, ZNF672, ZNF674, ZNF675, ZNF677, ZNF678, ZNF680, ZNF681, ZNF682, ZNF683, ZNF684, ZNF687, ZNF688, ZNF689, ZNF69, ZNF691, ZNF692, ZNF695, ZNF696, ZNF697, ZNF699, ZNF7, ZNF70, ZNF700,
ZNF701, ZNF703, ZNF704, ZNF705A, ZNF706, ZNF707, ZNF708, ZNF709, ZNF71, ZNF710, ZNF713, ZNF714, ZNF717, ZNF718, ZNF721, ZNF724, ZNF726, ZNF727, ZNF728, ZNF730, ZNF732, ZNF736, ZNF737, ZNF738, ZNF74,
ZNF740, ZNF746, ZNF747, ZNF749, ZNF75A, ZNF75D, ZNF76, ZNF761, ZNF763, ZNF764, ZNF765, ZNF766, ZNF768, ZNF77, ZNF770, ZNF771, ZNF772, ZNF773, ZNF774, ZNF775, ZNF776, ZNF778, ZNF780A, ZNF780B, ZNF781,
ZNF782, ZNF783, ZNF784, ZNF785, ZNF786, ZNF787, ZNF788P, ZNF789, ZNF79, ZNF790, ZNF791, ZNF792, ZNF793, ZNF799, ZNF8, ZNF800, ZNF805, ZNF808, ZNF81, ZNF813, ZNF814, ZNF816, ZNF821, ZNF823, ZNF827,
ZNF829, ZNF83, ZNF830, ZNF831, ZNF835, ZNF836, ZNF837, ZNF839, ZNF84, ZNF841, ZNF843, ZNF844, ZNF845, ZNF846, ZNF85, ZNF850, ZNF852, ZNF853, ZNF860, ZNF862, ZNF865, ZNF875, ZNF878, ZNF879, ZNF880,
ZNF888, ZNF891, ZNF90, ZNF91, ZNF92, ZNF93, ZNF98, ZNF99, ZNFX1, ZNG1A, ZNG1B, ZNG1C, ZNG1E, ZNHIT1, ZNHIT2, ZNHIT3, ZNHIT6, ZNRD2, ZNRF1, ZNRF2, ZNRF3, ZP3, ZPBP, ZPBP2, ZPR1,
ZRANB2, ZRANB3, ZRSR2, ZSCAN1, ZSCAN10, ZSCAN12, ZSCAN16, ZSCAN18, ZSCAN2, ZSCAN20, ZSCAN21, ZSCAN22, ZSCAN23, ZSCAN25, ZSCAN26, ZSCAN29, ZSCAN30, ZSCAN31, ZSCAN32, ZSCAN5A, ZSCAN5C, ZSCAN9, ZSWIM1, ZSWIM2, ZSWIM3,
ZSWIM4, ZSWIM6, ZSWIM7, ZSWIM8, ZSWIM9, ZUP1, ZW10, ZWILCH, ZWINT, ZXDA, ZXDB, ZXDC, ZYG11A, ZYG11B, ZYX, ZZEF1, ZZZ3

Transcription factor: GABPA (GA binding protein transcription factor subunit alpha)
